RISC complex
Rattus norvegicus, Gene Ontology annotations

A ribonucleoprotein complex that contains members of the Argonaute family of proteins, small interfering RNAs (siRNAs) or microRNAs (miRNAs), and miRNA or siRNA-complementary mRNAs, in addition to a number of accessory factors. The RISC complex is involved in posttranscriptional repression of gene expression through downregulation of translation or induction of mRNA degradation.

Identifier: GO:0016442
Synonyms: RNA-induced silencing complex
Parent terms: is a RNAi effector complex
Aspect: cellular component
Evidence codes: IBA biological aspect of ancestor; IDA direct assay; IEA electronic annotation; ISO sequence orthology; ISS sequence or structural similarity

Genes annotated directly (5):
- Ago2 (argonaute RISC catalytic component 2): part of, IDA PMID:30404558; IEA; ISS; IBA; 1 more
- Ago3 (argonaute RISC catalytic component 3): part of, IBA; IEA; ISO
- Ago4 (argonaute RISC component 4): part of, IBA; IEA; ISO
- Prkra (protein activator of interferon induced protein kinase EIF2AK2): part of, IBA
- Tarbp2 (Tarbp2 subunit of RISC loading complex): part of, ISS; IBA; IEA; ISO

Genes annotated directly: part of, IEA; ISO (69):
Ago1, Ddx6, Dhx9, Limd1, Mir1, Mir101-2, Mir101a, Mir106a, Mir106b, Mir122, Mir124-1, Mir124-2, Mir124-3, Mir139, Mir140, Mir144, Mir145, Mir150, Mir15b, Mir16-2, Mir17, Mir181c, Mir194-1, Mir194-2, Mir195,
Mir19b1, Mir19b2, Mir1a-1, Mir206, Mir20a, Mir20b, Mir21, Mir219-2, Mir219a1, Mir221, Mir222, Mir23a, Mir26a1, Mir26b, Mir27a, Mir29a, Mir30a, Mir30c1, Mir30c2, Mir320a, Mir322, Mir322-2, Mir324, Mir326, Mir328,
Mir331, Mir342, Mir345, Mir361, Mir455, Mir500, Mir7-1, Mir7-2, Mirlet7a-2, Mirlet7a1, Mirlet7b, Mirlet7c-1, Mirlet7c-2, Mirlet7d, Mirlet7f-1os, Mirlet7f2, Mirlet7g, Mirlet7i, Tnrc6a

Genes annotated directly: part of, ISO (14):
Dcp2 Dicer1 Eif4e Mir28 Mir298 Mir31 Mir34c Mir451a Mir532 Mir652 Mir708 Mirlet7f-1 Ran Xpo5

Genes annotated directly: part of, IEA (216):
Mir143, Mir335, Mir181b2, Mir181d, Mir200c, Mir133a-2, Mir503-2, Mir128-1, Mir632, Mir3120, Mir9-1, Mir212, Mir135a2, Mir105, Mir433, Mir471, Mir132, Mir27b, Mir505, Mir146b, Mir196b, Mir423, Mir450b-1, Mir148b, Mir494,
Mir3555, Mir300, Mir487b, Mir191, Mir501, Mir542-3, Mir138-2, Mir190a, Mir98, Mir383, Mir1251, Mir484, Mir676, Mir155hg, Mir216b, Mir126a, Mir675, AABR07042302.1, Mir15a, Mir450b-2, Mir186, Mir29c, Mir296, Mir879, Mir30b,
Mir138-1, Mir153, Mir346, Mir504, Mir22, Mir33, Mir126b, Mir499a, Mir711, Mir551b, Mir199a2, Mir370, Mir486, Mir653, Mir434, H19, Mir448, Mir92a1, Mir497, Mir192, Mir544, Mir137, Mir125b2, Mir92a2, Mir3548,
Mir183, Mir674, Mir200a, Mir1306, Carmn, Mir19a, Mir136, Mir761, Mir29b-3, Mir541, Mir130a, Mir190b, Mir23b, Mir665, Mir215, Mir450a1, Mir125a, Mir330, Mir133a1, Mir24-1, LOC106182250, Mir129-1, Mir299b, Mir149, Mir369,
Mir338, Mir205, Mir7b, Mir9-2hg, Mir93, Mir489, Mir9-3, Mir141, Mir223, Mir203-1, Mir503, Mir218-1, Mir764, Mir125b1, Mir129-2, Mir877, Mir350-2, Mir210, Mir350, Mir429, Mir96, Mir375, Mir26a-2, Mir628, Mir148a,
Mir32, Mir25, Mir409, Mir582, Mir673, Mir103a1, Mir184, Mir490, Mir539, Mir873, Mir365-1, Mir134, Mir671, ENSRNOG00000067595, Mir146a, Mir29b1, Mir10b, Mir224, Mir133b, Mir337, Mir152, Mir30e, Mir3597-3, Mir100, Mir488,
Mir3597-1, Mir103a2, Mir434-2, Mir382, Mir211, Mir202, Mir204, Mir216a, Mir155, Mir130b, Mir10a, Mir181a-1, Mir30d, Mir377, Mir770, Mir127, Mir1b, Mir99b, ENSRNOG00000067969, Mir339, Mir128-2, Mir214, Mir540, Mir181b1, Mir203,
Mir187, Mir431, Mir196b-2, Mir323, Mir200b, Mir18a, Mir425, Mir217, Mir542, Mir29c-2, Mir496, Mir218-2, Mir9-2, Mir874, Mir154, Mir24-2, Mir299a, Mir876, Mir181a2, Mir190a-2, Mir615, Mir99a, Mir1249, Mir135b, LOC120099372,
Mir365b, Mir185, Mir542-2, Mir107, Mir142, Mir410, Mir3582, Mir1912, Mir147, Mir592, Mir196a1, Mir196a2, Mir3597-2, Mirlet7e, Mir598, Mir29b2

Shown not to apply (1):
- Dicer1 : part of, ISO
